FBXL19 (F-box and leucine rich repeat protein 19)
Homo sapiens, ChEA3 tissue library, pancreas

Content: genes co-expressed with the factor in samples of this tissue

Co-expressed genes (300):
SIX5, INTS1, TNRC18, PRR12, ARHGAP39, SCRIB, BRAT1, SLC26A1, XYLT2, INPPL1, LRFN4, NCOR2, SBF1, ZNF282, WDR24, DVL1, ATXN2L, CLCN7, LMF2, DGKQ, MAP3K11, RFX1, SCAF1, REXO1, LAMA5,
AGRN, PIGQ, CASKIN2, RNF31, SAMD1, MED25, TBC1D10B, TRIOBP, NDOR1, ZNF865, ZNF646, PCNX3, PLXNB2, SAMD10, SCAMP4, POLRMT, MIER2, UNC93B1, CARD10, MOV10, MTA1, CAPN10, TRMT2A, ATG2A, RP11-1212A22.1,
FAAP100, TAOK2, PIEZO1, BCAR1, CAPN15, SLC4A2, SNAPC4, LIMK1, PACS2, SLC2A4RG, TRIM11, ERF, ABCD1, CTBP1, HGS, HSF1, OGFR, ATP13A1, SPNS1, SLC75A1, LTBP3, BTBD2, ZDHHC8, CEP131, TRABD,
C1orf159, RP11-958N24.1, ALG12, MED15, DHX34, LRRC14, SACK1H, KLHL17, EME2, MBD3, FBF1, MAP1S, CHERP, NCLN, SBNO2, KMT2B, PITPNM1, BRF1, SIPA1, AP5B1, XRCC3, DDX51, WDR81, TTYH3, PKD1P1,
PGAP6, CPTP, CACTIN, PPAN-P2RY11, SF3A2, E4F1, FZR1, PLEC, ANAPC2, PLD2, PHRF1, INPP5E, DPP9, TOP3B, ATP13A2, ABHD16B, EDC4, PNPLA6, BICRA, CSNK1G2, ZC3H4, CEP170B, TBL3, ZNF574, NUMA1,
PKD1P6, ALDH16A1, PTPN23, WDR90, RFNG, EML3, TMEM132A, NCKAP5L, ZNF219, TONSL, CIC, PLPP2, SH2B1, RAB43, RHOT2, ADAMTSL5, CDH24, MUS81, TNK2, LRRC45, ZNF579, TEKTIP1, RP11-927P21.4, MOGS, KIF7,
ZMIZ2, RHBDF1, HDAC10, PLEKHH3, HSPG2, ZNF598, PRAG1, PFKL, LIME1, DENND4B, LMTK3, SEMA4C, POLD1, TSC2, SSH3, EHMT2, STK25, FBXO46, DCAF15, FLYWCH1, ABCC10, ZNF444, NLRX1, FBRS, SLC12A4,
EPHA2, ZNF316, LZTS2, CNOT12, UNKL, ANKRD9, LRRC56, RHBDF2, ZNF213, CACNB3, ARHGAP27, INF2, SLC38A7, SEPTIN9, AP2A1, CELSR1, LAMB2, AXIN1, ARHGEF16, TEPSIN, STK11, TMEM250, RNPEPL1, SLC29A2, SLC12A9,
GRK2, ZNF768, TOR4A, NRBP2, NEURL4, H3-4, BAHCC1, ZNF335, ZNF205, FASTK, CYBC1, NFKB2, PPP1R26, PRICKLE3, PROB1, RPS6KA4, PPIL2, MLLT1, TRAPPC14, TCF3, HDAC7, MIGA2, RP4-583P15.15, TMEM259, C15orf62,
SLC52A2, PCED1A, TEDC1, TELO2, ATXN7L3, NECAB3, DMWD, RAVER1, NELFA, OSBPL5, RBM10, ANO8, DDX11, PELP1, WIZ, CLIP2, SIRT7, TCIRG1, ZNF341, TUT1, INTS11, NELFB, IFT140, PLOD3, ACTMAP,
SPHK2, AGAP3, PKP3, CTDSP1, MGAT4B, FBRSL1, NOC4L, CORO1B, RNF207, ZFP41, SETD1B, AGRP, PML, MAP2K7, EVPL, TUBGCP6, CCDC120, DUS1L, EVI5L, B4GALT2, MIIP, EPHB4, MAZ, SLC19A1, ZNF276,
LRSAM1, RXRA, RNF44, PWWP2B, ZGPAT, FBXL6, BOK, RTEL1-TNFRSF6B, STK11IP, AMDHD2, TMEM94, PEX10, MYO18A, BCL9L, DNASE1L2, UBALD1, RPUSD1, LIPE, SMPD4, GPS1, OBSCN, SCNN1D, SPATA20, EHBP1L1, NAGPA
